Organism: Drosophila melanogaster
Source: FlyBase phenotype annotations (phenotypic class, or the anatomical structure affected)

Genes whose perturbation gives this phenotype (34):
- Sema1a (Semaphorin 1a): Sema1a<k13702> PMID:11014819; Sema1a<unspecified> PMID:9875845; Sema1a<unspecified> PMID:14976319; 1 more
- Ca-alpha1D (Ca[2+]-channel protein alpha[[1]] subunit D): Ca-α1D<AR66> PMID:9539432
- spen (split ends): spen<3> PMID:10704397; spen<5> PMID:10704397
- zfh1 (Zn finger homeodomain 1): zfh1<75.26> PMID:16458285; zfh1<5> PMID:16458285
- Gyc76C (Guanylyl cyclase at 76C): Gyc76C<L0090> PMID:15282266; Gyc76C<KG03723ex173> PMID:15282266; Gyc76C<KG03723> PMID:15282266; 1 more
- syd (sunday driver): syd<Z> PMID:11106729; syd<2H> PMID:11106729
- Pka-R2 (Protein kinase, cAMP-dependent, regulatory subunit type 2): Pka-R2<EP2162> PMID:14976319
- put (punt): put<88> (heat sensitive) PMID:17119022
- side (sidestep): side<unspecified> PMID:11301002
- Lar (Leukocyte-antigen-related-like): Lar<13.2> PMID:8598047; Lar<13.2> PMID:9169841; Lar<OD16> PMID:9169841; 3 more
- unc-5 (unc-5): unc-5<6>; unc-5<1>; unc-5<unspecified> PMID:16085495; 2 more
- stc (shuttle craft): stc<3> PMID:8524296; stc<3> (embryonic stage, maternal effect) PMID:9683743
- Mical (Molecule interacting with CasL): Mical<unspecified> PMID:14976319
- ab (abrupt): ab<clu-1> PMID:8513498; ab<clu-1> PMID:7498790; ab<clu3> PMID:7498790; 3 more
- otk (off-track): otk<3> PMID:11604138; otk<1> PMID:11604138
- trio (trio): trio<15B> PMID:10798395; trio<BX1B> PMID:10798395; trio<6A> PMID:10798395; 3 more
- babo (baboon): babo<52> (germline clone) PMID:17119021; babo<32> PMID:17119022
- PlexA (Plexin A): PlexA<unspecified> PMID:14976319
- comm (commissureless): comm<1> PMID:9729493; comm<5> PMID:9729493
- Smox (Smad on X): Smox<unspecified> (germline clone) PMID:17119021
- tok (tolkin): tok<Δ2-41> PMID:17119021
- Ptp99A (Protein tyrosine phosphatase 99A): Ptp99A<1> PMID:9169841
- Sema2a (Semaphorin 2a): Sema2a<03021> PMID:9604933; Sema2a<03474> PMID:9604933; Sema2a<ex59> PMID:9604933
- Lim3 (Lim3): Lim3<1> PMID:9892357
- Ptp52F (Protein tyrosine phosphatase 52F): Ptp52F<8.10.3> PMID:11684671; Ptp52F<18.3> PMID:11684671; Ptp52F<7.8.1> PMID:11684671
- inaE (inactivation no afterpotential E): inaE<Exc.90.1> (embryonic stage 16) PMID:33912677
- shot (short stop): shot<3> PMID:11874915
- lola (longitudinals lacking): lola<c46> PMID:10479449; lola<unspecified> PMID:10479449; lola<5D2> PMID:10479449; 3 more
- Fas3 (Fasciclin 3): Fas3<HF-ET> PMID:9374410; Fas3<Mhc.PC> PMID:9374410; Fas3<Mhc.PC> (embryonic stage) PMID:9108360
- Ptp69D (Protein tyrosine phosphatase 69D): Ptp69D<6> PMID:12807778; Ptp69D<11> PMID:12807778; Ptp69D<8ex25> PMID:9169841; 20 more
- daw (dawdle): daw<3> PMID:17119022; daw<Δ1> PMID:17119022; daw<Δ2> PMID:17119022; 2 more
- Con (Connectin): Con<Mhc.PN> (embryonic stage) PMID:9108360; Con<Tl.6.5LR> (embryonic stage) PMID:9108360; Con<Fvex238> (embryonic stage) PMID:9108360; 1 more
- Nrg (Neuroglian): Nrg<l10> (heat sensitive) PMID:9058324; Nrg<l4> PMID:9058324; Nrg<l7> PMID:9058324
- beat-Ia (beaten path Ia): beat-Ia<2> PMID:8978609; beat-Ia<3> PMID:8978609

Further genes annotated to more specific terms (18):
14-3-3epsilon, Cdk5alpha, cher, cta, EndoGI, fog, frac, Gli, kermit, Mmp1, Mmp2, N, NT1, pbl, PlexB, trn, trol, vari

Phenotype: larval abdominal segmental nerve
Larval segmental nerve of a larval abdominal segment. These are only found in segments A1-7, as A8 and A9 do not have separate segmental and intersegmental nerves (Campos-Ortega and Hartenstein, 1997). It has two roots, anterior and posterior, both formed from neurons of the same segment as the nerve (Campos-Ortega and Hartenstein, 1997). Proximally it shares a glial sheath with the intersegmental nerve before branching from it at the ventral edge of the ventral oblique muscles (Campos-Ortega and Hartenstein, 1997). A thick, posteriorly directed branch (SNc) leaves the main trunk of the nerve (SNa) and splits into fine branches - 3 carrying axons from the ventral sensory cluster and a 4th carrying efferents to the ventral acute musculature (Campos-Ortega and Hartenstein, 1997). The SNa branch continues dorsally and carries efferent axons innervating the external lateral transverse and lateral oblique muscles and the axons of v'es2 and v'ch1 (Campos-Ortega and Hartenstein, 1997).
Identifier: FBbt:00002197
Synonyms: larval abdominal posterior fascicle; larval abdominal SN; larval segmental nerve of A1-7
Parent terms: is a larval segmental nerve; is a larval abdominal nerve; part of larval abdominal segment A1-7
Child terms with annotated genes: larval segmental nerve branch SNa of A1-7 (20); larval segmental nerve branch SNc of A1-7 (2)
